microfibril binding
Bos taurus, Gene Ontology annotations

Binding to a microfibril, any small fibril occurring in biological material.

Identifier: GO:0050436
Parent terms: is a extracellular matrix binding
Aspect: molecular function
Evidence codes: IBA biological aspect of ancestor; IDA direct assay; IEA electronic annotation

Genes annotated directly (3):
- ADAMTSL2 (ADAMTS like 2): enables, IEA
- LTBP1 (latent transforming growth factor beta binding protein 1): enables, IBA; IEA
- LTBP2 (latent transforming growth factor beta binding protein 2): enables, IDA PMID:8524260; IBA
